Dorsal cell, Brain
Homo sapiens, CellMarker 2.0

Papers: FGF-MAPK signaling regulates human deep-layer corticogenesis. Stem cell reports 2021 (PMID 33836146)
Tissue: Brain
Condition: normal

Marker genes (1):
- PAX6 (paired box 6): experiment (PMID 33836146)
